Organism: Caenorhabditis elegans
Source: WormEnrichr library GO Cellular Component AutoRIF Predicted zscore
Set type: genes predicted for the term from their co-expression with genes already linked to it

Genes (200):
abi-1 acly-2 acs-13 ari-1.4 athp-1 B0432.8 bath-40 C01F1.6 C06A1.4 C08F8.3 C14B1.7 C16C8.12 C27C12.3 C27D9.1 C50E3.5 car-1 cbd-1 cdc-48.1 ced-3 cey-2 cey-3 chin-1 chl-1 chs-1 cpar-1
cpb-1 cpb-3 cpg-1 cpg-2 cpg-3 cul-3 cye-1 cyp-31A2 cyp-31A3 D1044.6 dagl-2 daz-1 deps-1 dgtr-1 dna-2 drp-1 duo-1 ect-2 efa-6 egg-1 egg-2 egg-3 egg-4 egg-5 egg-6
elli-1 ent-5 F19B10.5 F31F6.1 F31F6.2 F31F6.3 F33E11.2 F33E11.3 F43D2.2 F45F2.10 F54D11.3 F54E12.2 F55A11.7 F56C9.6 gfat-1 gfat-2 gla-3 gld-1 gld-3 gld-4 gldi-5 glh-2 gln-5 glp-1 gpd-1
gpd-4 gyg-2 H04D03.2 H05L14.2 hcp-1 hcp-4 him-6 hmg-12 hpo-40 hrde-1 icp-1 ife-3 ifet-1 ima-1 ima-2 inpp-4B inx-22 K09E3.7 K11H3.4 K11H3.8 K12D12.5 kca-1 kin-4 klc-1 klp-19
let-99 lex-1 lotr-1 M106.2 maph-1.2 mcm-2 meg-1 memi-1 memi-2 memi-3 mex-1 mex-5 mip-1 mip-2 mre-11 mrp-4 mrp-7 msh-6 nefr-1 nemp-1 nos-1 npp-14 npp-7 npp-9 ntl-2.2
oma-2 oops-1 orc-1 parp-1 perm-1 pgap-1 pid-5 plk-2 plk-3 pod-1 pold-1 ptc-1 puf-10 puf-11 puf-3 puf-5 puf-6 puf-7 puf-8 pup-2 pygl-1 R04D3.3 R07B7.2 R119.1 rad-54.L
rcor-1 rga-3 rme-2 rmh-1 rnp-8 rpn-1 rpn-2 rskn-1 samp-1 sep-1 snpc-1.2 sqv-5 such-1 sumv-1 sun-1 T01C3.3 T07C4.3 T19B4.5 T21B10.3 T23H2.3 T24D1.3 tbcd-1 trcs-2 uba-1 ubxn-3
ubxn-6 usip-1 usp-4 W06B4.1 wago-1 wago-4 wdr-5.3 wee-1.3 xnd-1 xpf-1 Y41D4B.4 Y43E12A.3 Y53C12A.11 Y54G11A.1 Y56A3A.16 Y57A10A.31 Y59A8B.21 Y65A5A.2 Y66D12A.19 zif-1 zipt-7.1 ZK637.6 ztf-20 zwl-1 zyg-9

Gene list: cortical granule (GO:0060473)
